# PMC8639438-41388 2021 1938 MOESM3 ESM.xlsx-ZNF545-IP group-Gene Name ZFP82

Organism: Homo sapiens
Source: Enrichr library Rummagene transcription factors
Set type: gene sets mined from supplementary tables of open-access papers
Resource: https://rummagene.com/

Genes (154):
H1-3, GFAP, TRIM28, TUBA4A, JUP, MYH9, DDX5, H2AC20, OCRL, LYAR, ACTC1, TUBA1B, ALB, LMNA, TUBB4B, EEF1A2, ZFP82, EMG1, ACTG2, HSP90B2P, EEF1A1, XRCC6, HSP90AB1, H1-2, CPSF7,
RRP12, CHN1, EIF4A2, SNRPD3, FBL, H2AC19, HBA1, HSP90AB3P, FUS, DDX21, HBB, H2BC5, RPL39, RSL1D1, H2BC26, RBMX, NOLC1, H2AC4, TPM2, RPF2, MYO5B, TUBA3D, NPM1, ASAP2, RPL34,
EBNA1BP2, TPM3, HNRNPD, H2BC18, EIF4A1, XRCC5, HSPD1, EEF1A1P5, USF3, H2AC8, ACTA1, HNRNPR, ILF2, HNRNPU, RPL23, TUBA1A, NOP56, H2AZ1, H2AC21, ACTA2, H3-3A, H2BC11, SFPQ, CPSF6, H3-5,
SNRPD1, H2AC25, HSPB1, SLC25A5, RPL36AL, DSP, HNRNPK, RPL36, EEF2, NOP2, TPM1, H2AJ, RPL36A, HNRNPA3, RPS8, HBA2, NUCLEOLIN, RPL13, H2BC1, H3C15, TUBA1C, PARP1, SNRPF, TPM4, H2AC12,
ACTN4, SYNCRIP, EIF4A3, HBD, TUBB2A, EWSR1, HSPA8, HNRNPM, PLEC, HBZ, H2AZ2, FAU, H2BC13, GAR1, PPP1R10, TUBA3C, RAN, RPL7, TUBB2B, NONO, H2AC7, RPP14, HSP90B1, ACTG1, LLPH,
TUBB, TUBB6, PRPF40A, HBE1, PKM, ZNF329, RPL6, H1-4, HBG2, RPL27A, H3C14, H2AX, CCT6A, HSPA2, H2AC18, SLC39A7, H3C13, TUBB4A, NOP58, SCYL2, ZNF606, MATR3, ACTB, TUBB3, DHX9,
MLF2, RPL18, HBG1, RPL10L

Study: PMC8639438
